Organism: Mus musculus
Source: miEAA, miRTarBase mature

microRNAs (13):
- mmu-let-7a-5p
- mmu-let-7b-5p
- mmu-let-7c-5p
- mmu-let-7d-5p
- mmu-let-7e-5p
- mmu-let-7f-5p
- mmu-let-7g-5p
- mmu-let-7i-5p
- mmu-miR-128-3p
- mmu-miR-1961
- mmu-miR-202-3p
- mmu-miR-223-3p
- mmu-miR-98-5p

microRNA set: Apc2
